hypoplasia of dental enamel
Homo sapiens, Harmonizome dataset HPO Gene-Disease Associations

Developmental hypoplasia of the dental enamel. (Human Phenotype Ontology, HP_0006297)

Link: http://compbio.charite.de/hpoweb/showterm?id=HP:0006297
Set type: phenotype
Association: gene-phenotype associations by mapping disease genes to disease phenotypes
Measurement: association by data aggregation

Genes (35):
- ERCC4 (ERCC excision repair 4, endonuclease catalytic subunit)
- FGF10 (fibroblast growth factor 10)
- FGFR2 (fibroblast growth factor receptor 2)
- GNAS (GNAS complex locus)
- PCNT (pericentrin)
- FGFR3 (fibroblast growth factor receptor 3)
- GALNT3 (polypeptide N-acetylgalactosaminyltransferase 3)
- COG6 (component of oligomeric golgi complex 6)
- LAMC2 (laminin subunit gamma 2)
- ATR (ATR checkpoint kinase)
- CREBBP (CREB binding lysine acetyltransferase)
- LAMB3 (laminin subunit beta 3)
- IFT122 (intraflagellar transport 122)
- KCNJ2 (potassium inwardly rectifying channel subfamily J member 2)
- LAMA3 (laminin subunit alpha 3)
- PLEC (plectin)
- FLNB (filamin B)
- CLDN1 (claudin 1)
- VDR (vitamin D receptor)
- ALDH3A2 (aldehyde dehydrogenase 3 family member A2)
- OFD1 (OFD1 centriole and centriolar satellite protein)
- ITGA6 (integrin subunit alpha 6)
- NECTIN4 (nectin cell adhesion molecule 4)
- ITGB4 (integrin subunit beta 4)
- OCRL (OCRL inositol polyphosphate-5-phosphatase)
- AIRE (autoimmune regulator)
- FGF23 (fibroblast growth factor 23)
- RUNX2 (RUNX family transcription factor 2)
- PORCN (porcupine O-acyltransferase)
- KL (klotho)
- ROGDI (rogdi atypical leucine zipper)
- GJA1 (gap junction protein alpha 1)
- COL7A1 (collagen type VII alpha 1 chain)
- CYP27B1 (cytochrome P450 family 27 subfamily B member 1)
- FAM20C (FAM20C golgi associated secretory pathway kinase)
